Organism: Homo sapiens
Source: Harmonizome
SNP-phenotype associations curated by ClinVar users from various sources

FLNA (Frontometaphyseal dysplasia; Frontometaphyseal dysplasia (FMD) is a form of frontootopalatodigital syndrome (see this term), characterized by anomalous ossification and skeletal patterning of the axial and appendicular skeleton, severe facial dysmorphism and conductive and sensorineural hearing loss. (Orphanet Rare Disease Ontology, Orphanet_1826))
CTSC (Haim-Munk syndrome)
CLCN5 (X-linked recessive hypophosphatemic rickets)
DHH (46,XY gonadal dysgenesis, complete, dhh-related)
ESPN (Deafness, without vestibular involvement, autosomal dominant)
IKBKG (Anhidrotic ectodermal dysplasia with immune deficiency)
DPM3 (Congenital disorder of glycosylation type 1O)
CPT1A (Carnitine palmitoyltransferase I deficiency)
CLN3 (Juvenile neuronal ceroid lipofuscinosis)
NRAS (Noonan syndrome 6)
IGHMBP2, SMN1 (Werdnig-Hoffmann disease; OMIM mapping confirmed by DO. [SN]. (Human Disease Ontology, DOID_13137))
NUP155 (Atrial fibrillation, familial, 15)
ECEL1 (Arthrogryposis, distal, type 5d)
RECQL4 (Baller-Gerold syndrome; OMIM mapping confirmed by DO. [SN]. (Human Disease Ontology, DOID_0050654))
ANO5 (Limb-girdle muscular dystrophy, type 2L)
COL2A1 (Stickler syndrome; OMIM mapping confirmed by DO. [SN]. (Human Disease Ontology, DOID_0080046))
PLOD2 (Bruck syndrome 2)
SLITRK6 (Deafness, cochlear, with myopia and intellectual impairment)
RFXAP (Bare Lymphocyte Syndrome, Type II, Complementation Group D)
EIF2AK4 (Familial pulmonary capillary hemangiomatosis)
TRMT10A (Microcephaly, short stature, and impaired glucose metabolism)
DNAAF5 (Ciliary dyskinesia, primary, 18)
DSP (Skin fragility woolly hair syndrome)
PTDSS1 (Lenz-Majewski hyperostosis syndrome)
DSP, SCN5A (Ventricular fibrillation; Uncontrolled contractions of muscles fibers in the left ventricle not producing contraction of the left ventricle. Ventricular fibrillation usually begins with a ventricular premature contraction and a short run of rapid ventricular tachycardia degenerating into uncoordinating ventricular fibrillations. (Human Phenotype Ontology, HP_0001663))
UMOD (Medullary cystic kidney disease 2)
DNAAF1 (Ciliary dyskinesia, primary, 13)
STAT5B (Growth hormone insensitivity with immunodeficiency)
ROR2 (Robinow syndrome, autosomal recessive)
ABCC9 (Atrial fibrillation, familial, 12)

Collection: ClinVar Gene-Phenotype Associations
